Organism: Homo sapiens
Source: miEAA, miRWalk GO mature

microRNAs (13):
- hsa-miR-92a-3p
- hsa-miR-106b-5p
- hsa-let-7d-5p
- hsa-miR-10a-5p
- hsa-miR-30a-5p
- hsa-miR-335-5p
- hsa-miR-25-3p
- hsa-miR-193b-3p
- hsa-miR-1-3p
- hsa-miR-124-3p
- hsa-miR-26b-5p
- hsa-miR-125b-5p
- hsa-miR-155-5p

microRNA set: GO0033147 negative regulation of intracellular estrogen receptor signaling pathway
